microRNA set: extracellular matrix binding
Species: Homo sapiens
Database: miEAA, miRPathDB GO Molecular function mature

microRNAs (5):
- hsa-miR-126-3p
- hsa-miR-22-3p
- hsa-miR-29a-3p
- hsa-miR-30a-5p
- hsa-miR-486-3p
